C-X3-C chemokine receptor activity
Canis lupus familiaris, Gene Ontology annotations

Combining with a C-X3-C chemokine and transmitting the signal from one side of the membrane to the other to initiate a change in cell activity. A C-X3-C chemokine has three amino acids between the first two cysteines of the characteristic four-cysteine motif.

Identifier: GO:0016495
Parent terms: is a chemokine receptor activity
Aspect: molecular function
Evidence codes: IEA electronic annotation

Genes annotated directly (1):
- CX3CR1 (C-X3-C motif chemokine receptor 1): enables, IEA
